# TORC1 complex assembly

Organism: Gallus gallus
Source: Gene Ontology annotations
Aspect: biological process
Evidence codes: IEA electronic annotation

The aggregation, arrangement and bonding together of a set of components to form a TORC1 complex.

Genes annotated directly (1):
- TRAF2 (TNF receptor associated factor 2): involved in, IEA

Identifier: GO:1905669
Synonyms: nutrient sensitive complex assembly; nutrient sensitive complex formation; rapamycin and nutrient-sensitive TOR complex assembly; rapamycin and nutrient-sensitive TOR complex formation; TOR complex 1 assembly; TOR complex 1 formation
Parent terms: is a protein-containing complex assembly
